GO term: RNA endonuclease activity
Species: Xenopus laevis
Database: Gene Ontology annotations
Description: Catalysis of the cleavage of ester linkages within ribonucleic acid by creating internal breaks.
Identifier: GO:0004521
Synonyms: endoribonuclease activity
Parent terms: is a endonuclease activity; is a RNA nuclease activity
Child terms with annotated genes: tRNA-intron lyase activity (2); RNA endonuclease activity producing 5'-phosphomonoesters, hydrolytic mechanism (16); ribonuclease T2 activity (1)
Aspect: molecular function
Evidence codes: IDA direct assay; IEA electronic annotation; ISO sequence orthology; ISS sequence or structural similarity

Genes annotated directly (3):
- endoul.L (endonuclease, poly(U) specific like L homeolog): enables, IDA PMID:12571235; IEA
- ern1.L (endoplasmic reticulum to nucleus signaling 1 L homeolog): enables, IEA; ISO (part of pancreas development; part of embryonic digestive tract morphogenesis; occurs in cytoplasm; has input xbp1.L) PMID:24683410
- lactb2.L (lactamase beta 2 L homeolog): enables, ISS

Genes annotated directly: enables, IEA (11):
- cpsf3.L (cleavage and polyadenylation specific factor 3 L homeolog)
- cpsf3.S (cleavage and polyadenylation specific factor 3 S homeolog)
- drosha.L (drosha ribonuclease type III L homeolog)
- endou.L (endonuclease, poly(U) specific L homeolog)
- endoul2.L (endonuclease, poly(U) specific like 2 L homeolog)
- ern1.S (endoplasmic reticulum to nucleus signaling 1 S homeolog)
- ern2.L (endoplasmic reticulum to nucleus signaling 2 L homeolog)
- ern2.S (endoplasmic reticulum to nucleus signaling 2 S homeolog)
- nob1.S (NIN1 (RPN12) binding protein 1 homolog S homeolog)
- snd1.L (staphylococcal nuclease and tudor domain containing protein 1 L homeolog)
- snd1.S (staphylococcal nuclease and tudor domain containing protein 1 S homeolog)

Genes annotated directly: enables, IEA; ISS (4):
rnasek.S, endoul.S, endoul2.S, rnasek.L

Further genes annotated to more specific terms (18):
- ago2.L (argonaute 2, RISC catalytic component L homeolog)
- rnaseh1.2.L (ribonuclease H1 gene 2 L homeolog)
- tsen2.L (tRNA splicing endonuclease subunit 2 L homeolog)
- rnaseh1.L (ribonuclease H1 L homeolog)
- tsen34.L (tRNA splicing endonuclease subunit 34 L homeolog)
- rpp21.S (ribonuclease P/MRP 21kDa subunit S homeolog)
- ago2.S (argonaute 2, RISC catalytic component S homeolog)
- mrpl44.S (mitochondrial ribosomal protein L44 S homeolog)
- rnaset2.L (ribonuclease T2 L homeolog)
- dicer1.S (dicer 1, ribonuclease III S homeolog)
- dicer1.L (dicer 1, ribonuclease III L homeolog)
- rnaseh1.S (ribonuclease H1 S homeolog)
- prorp.L (protein only RNase P catalytic subunit L homeolog)
- dbr1.L (debranching RNA lariats 1 L homeolog)
- rnaseh2a.L (ribonuclease H2 subunit A L homeolog)
- rnaseh1.2.S (ribonuclease H1 gene 2 S homeolog)
- dbr1.S (debranching RNA lariats 1 S homeolog)
- elac1.L (elaC ribonuclease Z 1 L homeolog)
